microRNA set: Svop
Species: Mus musculus
Database: miEAA, NPInter mature

microRNAs (3):
mmu-miR-195a-5p mmu-miR-680 mmu-miR-16-1-3p
